ABpraaaa
Caenorhabditis elegans, WormBase anatomy annotations

embryonic cell

Identifier: WBbt:0006442
Parent terms: is a embryonic cell

Genes expressed here (6):
- egl-18 (Putative transcription factor egl-18): WBPaper00004833
- elt-6 (Transcription factor elt-6): WBPaper00004833
- hcp-3 (Histone H3-like centromeric protein hcp-3): uncertain, WBPaper00005281
- hlh-2 (Helix-loop-helix protein hlh-2): WBPaper00002826
- pes-1 (Forkhead box protein pes-1): WBPaper00001926
- ten-1 (EGF-like domain-containing protein;Teneurin-1;Tox-GHH domain-containing protein): WBPaper00025239

Genes expressed here: WBPaper00040986 (34):
lin-13, attf-2, ceh-21, glp-1, B0310.2, aptf-4, T22C8.3, nfyb-1, R144.3, hmg-1.2, ceh-32, sdc-2, sdz-38, pbrm-1, tlp-1, lin-1, die-1, isw-1, tbx-11, hlh-3, dsl-1, mep-1, fkh-4, sup-37, swsn-7,
pgp-3, F16B12.6, cnd-1, ZK185.1, lsy-27, egl-27, mml-1, C25D7.10, sma-9
